Organism: Homo sapiens
Source: ChEA3 tissue library, endocrine glands
Content: genes co-expressed with the factor in samples of this tissue

Co-expressed genes (300):
LINC01347, LSG1, ZNF92, WASHC2FP, NUP210L, PRPF18, WASHC2EP, ZNF609, RP11-629F19.1, RP11-318A15.7, OTULIN, RP11-752P2.2, EYS, MEX3A, KRT18P60, SRD5A2, RNASE13, TXNDC2, RP11-404P21.8, TSGA10IP, TSSK6, MOSPD2, FNBP1L, TNPO3, PRR25,
FRAT2, SYCE2, KPNA6, RP11-172F4.2, HTR7P1, BOLA2P2, TWIST2, RP11-20I20.1, USP31, OR52N4, RAD23BP1, CALHM5, PTGER4P2, RP11-167N24.3, AC108448.2, BLK, PSMD8P1, RP11-126O22.9, IPPKP1, RP11-748L13.7, RPGR, POTEB, SP3P, PRSS59P, RPL35AP32,
U66059.29, RP1-56K13.6, RP11-748L13.2, LLNLR-271C9.1, SLC1A3, RP4-603I14.3, RP11-813P10.2, OR7E104P, SAGE4P, RHBDF1P1, CCR12P, RP11-380G5.3, DPH3, OR1K1, GABRB1, FABP5P1, RP11-453D16.2, KRTAP10-6, RP11-169K17.2, CTD-2528L19.3, AC004980.8, MTND4P5, CBX1P1, PNRC2, RPL37P1,
ALMS1P1, RP11-417J1.3, CIR1P1, BOLA3P3, AC133141.1, TEDDM2P, RPS20P5, SPCS2P1, GNPDA2, RP11-401N16.2, RP11-83M16.1, DRD5, ADAM8, OR5F1, CTD-3107M8.1, RP11-368J22.2, CBX1P3, EIF4BP8, NFE2L3P1, RP11-777B9.4, RP4-654H19.2, RP11-365H23.1, RPL17P26, TMEM270, BTF3L4P4,
MTND1P27, MIX23P1, BRI3, RP11-550C4.4, OSTCP1, GPR63, ARX, RPL17P25, CH17-8C20.5, RPSAP66, DQX1, PPIAP27, AC004129.9, RP11-49G2.4, AC008810.1, AL135745.1, GXYLT1P5, RPL12P15, RP11-432F4.2, SNRPGP10, RP11-486O13.3, RP11-603J24.7, EXO5, PPIAP23, NUP160,
CNTRL, RP11-12A20.7, OR4F13P, CFL1P6, RDH14, AGGF1P8, QRICH1, SPDYE19P, EED, DYNLT4, RP4-725G10.3, NTSR1, TTC41P, RPS18P6, HNRNPA1P65, RP11-298C3.2, CYP2AB1P, ADH5P4, RP11-2C24.9, CTB-31N19.4, AF121897.4, AC109829.2, RPL36AP29, GATA4, PGM2,
NIFKP3, RP11-8P13.1, MTND4P4, IL3RA, VWA3B, RC3H1, UGT2B15, RPS27AP2, GS1-21A4.2, RNF2, ZNF426, RPL37AP1, RPS3AP43, SNAPC5, CTD-2515H24.1, USP45, RPS11P6, WRAP73, AC080125.1, MUCL1, PABIR1, MLC1, MATN4, RPL7AP3, RP1-140K8.2,
DNAJC19P1, IL17RB, LRRC71, CERS6, RPL35P4, TMEM191B, CNGA4, RP11-74C1.2, RP11-423H2.1, SMIM12, AC009302.2, TMEM38A, HNRNPA3P7, NEDD1, SYT3, FAM169BP, TMEM191C, CDK12, XRCC2, SETMAR, DCTN5, RP11-342F17.2, PI3, RNF139, RRAGD,
TESK2, ZSCAN22, TTLL2, MYO16, AC138517.6, CPED1, NXPE4, SIN3A, ZEB1, CSRNP2, CTD-3105H18.14, SLBP, KATNA1, RP4-781L3.1, RPL5P14, RP11-70F11.2, MYL12BP1, PFN4, PMCHL1, ANXA8, RP11-221H10.2, ASB10, RAET1E, AC002429.5, RSBN1,
TRIM27, RP11-21G15.1, CDC7, NBPF15, SNX30, CSAG4, KLHL20, ANXA8L1, PDE4DIPP4, ZNF649, MOSMO, BAG4, HENMT1, FKBP6, SOX8, NPM1P31, ZMYM4, CPEB3, OR7A17, ZNF16, PSEN1, RNF24, RRN3, SPDYE9, VWDE,
C19orf47, FBXO33, RP11-8J23.1, MAP7D2, OR2W6P, CCDC13, CTB-16J4.1, SAMM50, CCDC82, OR2B6, JPH4, RP11-203I2.2, COX7B2, SPDYE6, RP11-510M2.7, RP11-398J16.1, C8orf34, ZNF300, AOC2, WDR77, C1QTNF2, MYCL, HES4, NXNL1, WIPF2,
RPL37AP8, SEMA5A, RP11-390F4.2, PPM1AP1, ZC3H12C, PDSS1, ARIH1, STARD5, RTN4IP1, GNL2, LAMTOR3P2, ZNF680, VDAC1P4, GTF2H1, NHSL1, RP11-520H14.1, RP11-305L7.5, CTD-2114J12.1, SOCS4, CTD-2207O23.10, CSAG1, RP11-379B18.1, C2orf66, AC004980.10, CTD-2561J22.2

Transcription factor: YY1 (YY1 transcription factor)
